Organism: Homo sapiens
Source: ChEA3, Enrichr query co-occurrence library
Content: the 300 genes that most often appear with the factor in gene lists submitted for enrichment analysis

Co-occurring genes (299):
HOXB6, HOXB3, HOXB2, HOXB8, HOXB7, HOXA5, HOXB4, BHLHE40, HOXB9, COL1A1, EGR1, PXDN, HOXC6, TINAGL1, HOXA3, IGFBP3, CYP1B1, FOS, TGFBI, MEIS1, DLEC1, HOOK2, ACTA2, CCND1, NCOA3,
HOXA10, DDR2, HOXC8, JUN, IGFBP5, HOXC4, COL3A1, AURKB, PDGFRA, NR2F2, FOXC1, LRIG1, ID1, TXNIP, ID3, CDKN1A, WNT5A, HOXA2, CCN1, HOXA7, HOXA9, MRTFA, GATA3, EFNB2, OSER1,
PTP4A3, COL5A1, NR2F1, CCN2, IGF2, NRP1, MEIS2, THBS1, COL4A1, VIM, CXCL10, TIMP3, TBX2, LEF1, EMP1, TBX3, TGM2, MECOM, TNC, CA2, IRX3, COL5A2, HOXD8, FN1, PHLDA1,
FOXC2, SPARC, ITM2C, MSX1, LUM, BMP4, ADM, VSIG2, TWIST1, RGS2, VCAN, GDF15, CAV1, KLF4, LOX, SOX4, CD44, IGFBP2, EPAS1, COLEC11, ATF3, DPYSL2, TGFB2, PLPPR3, EFNA1,
FOXA1, HSPB1, KLF2, SERPINB8, ARID4A, SNAI2, PRSS23, GNG11, DUSP12, H19, SLC40A1, RGS4, HEY1, SOX9, COL1A2, CAVIN2, CPA4, ID2, ADAMTS1, GATA2, SIX1, RUNX1, FLRT3, MLF2, CSTB,
EBF3, TAGLN, ENC1, LGALS1, IGFBP4, SOCS3, CXXC1, COL4A2, IGFBP6, BGN, CXCR4, MYC, FOXF1, HOXA4, LGALS3, ANXA1, LGALS3BP, NDRG1, PBX1, MMP2, PCDHB16, HOXC9, CAMK2N1, CCL2, ZNF503,
SGK1, STC2, OLFML3, GJA1, DDIT4, SMIM29, ATP1B1, KRT8, DUSP6, IER3, BAMBI, ALDH1A1, GATD3, SERPINE2, FZD7, ACKR3, HAND2, ETS1, ANKRD1, ZFHX3, POLR2D, SERPINE1, TIMP2, DPYSL3, PPARG,
MAFB, HOXC10, DHRS3, CDK6, HHAT, MEF2C, PXMP2, ANTXR2, FST, GASK1B, PLPP3, IGFBP7, CEBPD, JUNB, LPAR1, FOSB, PRKCSH, RHOB, PCDH7, EDN1, PITX1, SULF2, PRDM1, FZD2, HLX,
ZEB2, MFAP4, CCND2, KRT18, PRNP, LCN2, CNTN1, NFIX, EGR2, AHNAK, CITED2, NR4A2, HOXD10, NFIA, ARHGDIB, CDH11, ALDH1A2, CKB, AKAP12, PRICKLE1, DUSP4, NPRL3, SOX18, GBP2, FADS1,
DLK1, F2R, PMEPA1, HOOK1, CAVIN1, HOXC5, SMAD7, PGF, ETV5, GUCY1A1, SLIT2, FZR1, SOCS2, CLU, S100A6, G0S2, NNAT, MAF, ZBTB16, DCN, GATA6, KLF6, GPRC5A, SEMA3C, GSN,
LAMC1, TGFBR3, FOSL2, SFRP1, VEGFA, GLIPR2, PLK2, FBLN1, BMP7, APOE, NOTCH1, HMGA2, EFEMP1, PRRX1, ANPEP, COL6A3, BTG2, PTGS2, TPM1, SOX17, KIT, CTDSP2, CACNA1A, FZD4, EDNRA,
SMAD6, HTRA1, S100A4, IL6, COL18A1, DKK1, CSRP2, COL6A2, HECA, TM4SF1, UNC5B, CRISPLD2, EPHA4, POSTN, PITX2, COL12A1, GAS1, COLEC12, CD55, GADD45G, HOXA1, KRT19, FOXD1, PLAU

Transcription factor: HOXB5 (homeobox B5)
